wing margin bristle
Drosophila melanogaster, FlyBase phenotype annotations (phenotypic class, or the anatomical structure affected)

Sensory bristle of the wing. These are all found on the anterior wing margin, including the tegula and costal region (Hartenstein and Posakony, 1989).

Identifier: FBbt:00004326
Synonyms: marginal bristle of the wing
Parent terms: is a mesothoracic bristle; is a wing sensillum; part of anterior wing margin
Child terms with annotated genes: wing margin taste bristle (11); wing margin mechanosensory bristle (9); ventral triple row bristle (11)

Genes whose perturbation gives this phenotype (87):
- ac (achaete): ac<Hw-49c> (ectopic) PMID:12204250; ac<Hw-1> (ectopic) PMID:12204250
- Arf6 (ADP ribosylation factor 6): Arf6<GX16w-> (decreased number) PMID:34779478; Arf6<1> (decreased number) PMID:34779478
- arr (arrow): arr<2> (somatic clone) PMID:11029006; arr<αTub84B.PS> (ectopic, somatic clone) PMID:24917503
- ash2 (absent, small, or homeotic discs 2): ash2<S112411> PMID:17466076
- Axn (Axin): Axn<S044230> (cell autonomous, ectopic, somatic clone) PMID:10073940; Axn<S044230> (ectopic, somatic clone) PMID:11923210
- boca (boca): boca<1> (cell non-autonomous, ectopic, somatic clone) PMID:12581524; boca<1> (cell autonomous, somatic clone) PMID:12581524
- borr (borealin-related): borr<E133> (somatic clone) PMID:16224046
- Bre1 (Bre1): Bre1<01640> (somatic clone) PMID:15691768
- Bx (Beadex): Bx<D110> (increased number) PMID:18329012; Bx<D132> (increased number) PMID:18329012
- capt (capulet): capt<E636> (somatic clone) PMID:10847682; capt<E593> (somatic clone) PMID:10847682
- ci (cubitus interruptus): ci<D> PMID:9832527; ci<D> PMID:9858713
- cp (clipped): cp<I5> PMID:10581285
- ct (cut): ct<K> PMID:15956666; ct<2s> PMID:15956666; ct<6> PMID:15956666
- cype (cyclope): cype<03771> (somatic clone) PMID:11514451
- dally (division abnormally delayed): dally<gem> (anterior) PMID:17055473; dally<ΔGAG> PMID:38072044; dally<06464> PMID:10421372; 2 more
- Dcr-1 (Dicer-1): Dcr-1<Q1147X> (somatic clone) PMID:20400939
- dgo (diego): dgo<308> (ectopic) PMID:18065209
- Dll (Distal-less): Dll<17> (somatic clone) PMID:9303541; Dll<17> (cell autonomous, somatic clone) PMID:9778507
- dlp (dally-like): dlp<MH20> (increased number) PMID:15647318; dlp<MH20> (ectopic) PMID:18477454
- dpp (decapentaplegic): dpp<d5> (ectopic) PMID:21990430
- dsh (dishevelled): dsh<3> (ectopic) PMID:8162860
- dve (defective proventriculus): dve<01738> (ectopic, somatic clone) PMID:12217317
- Fkbp14 (FK506-binding protein 14): Fkbp14<D58> (pharate adult stage) PMID:23318643
- frc (fringe connection): frc<unspecified> (ectopic, somatic clone) PMID:11533660
- fy (fuzzy): fy<2>
- fz (frizzled): fz<GL31> (somatic clone) PMID:16163385; fz<unspecified> PMID:15652486
- fz2 (frizzled 2): fz2<αTub84B.PS> (ectopic, somatic clone) PMID:24917503
- Galphao (G protein alpha subunit o): Gαo<007> (cell non-autonomous, somatic clone) PMID:15652486
- gbb (glass bottom boat): gbb<1> (ectopic) PMID:9636086; gbb<4> (ectopic) PMID:9636086
- gig (gigas): gig<192> (somatic clone) PMID:11390358; gig<193> PMID:10052455; gig<5C8> PMID:10052455; 10 more
- Gp150 (Gp150): Gp150<k11107b> PMID:11867535; Gp150<k11120b> PMID:11867535; Gp150<4> PMID:11867535; 5 more
- grh (grainy head): grh<IM> (somatic clone) PMID:14706698
- hh (hedgehog): hh<Mrt> PMID:24931604
- hry (hairy): hry<1> PMID:8491195
- hth (homothorax): hth<Meis1-P2> (ectopic, somatic clone) PMID:10704395
- Irk2 (Inwardly rectifying potassium channel 2): Irk2<G8696> PMID:22949619
- jagn (jagunal): jagn<Q21X> (somatic clone) PMID:17389229
- jing (jing): jing<unspecified> (somatic clone) PMID:16510782
- jumu (jumeau): jumu<D631> PMID:10940625
- ken (ken and barbie): ken<unspecified> (somatic clone) PMID:15998724
- klu (klumpfuss): klu<212lR51C> PMID:9272953
- kn (knot): kn<KN2> (somatic clone) PMID:9383063; kn<KN3> (somatic clone) PMID:9383063; kn<KN4> (somatic clone) PMID:9383063; 1 more
- lgs (legless): lgs<2-8> PMID:28296634
- lilli (lilliputian): lilli<XS575> (somatic clone) PMID:11171404
- lqf (liquid facets): lqf<FDD9> (heat sensitive) PMID:10725248
- meru (meru): meru<1> PMID:28665270; meru<2> PMID:28665270
- mir-9a (mir-9a stem loop): mir-9a<J22> (ectopic & anterior wing margin) PMID:17015424
- N (Notch): N<264-39> PMID:20966964; N<nd-0>; N<55e11> PMID:12142023; 1 more
- Nct (Nicastrin): Nct<agro> (somatic clone) PMID:11782316
- neur (neuralized): neur<11> (somatic clone) PMID:12852858; neur<A101> (ectopic, somatic clone) PMID:10970873
- nub (nubbin): nub<1> (ectopic) PMID:9665883; nub<1> (ectopic, somatic clone) PMID:9665883; nub<1> PMID:9665883
- Orc4 (Origin recognition complex subunit 4): Orc4<Y162C> PMID:31818869
- Orct2 (Organic cation transporter 2): Orct2<R107> (somatic clone) PMID:16774996
- osa (osa): osa<308> (ectopic, somatic clone) PMID:9271118; osa<616> (ectopic) PMID:9271118
- pan (pangolin): pan<2> (cell non-autonomous, ectopic, somatic clone) PMID:12730381
- PDZ-GEF (PDZ domain-containing guanine nucleotide exchange factor): PDZ-GEF<k13720> (somatic clone - Minute background) PMID:17846121
- ph-d (polyhomeotic distal): ph-d  PMID:28305632
- Pkn (Protein kinase N): Pkn<k11209> PMID:24531729; Pkn<rG232> PMID:24531729; Pkn<k06808>; 1 more
- ppan (peter pan): ppan<j6B6> (somatic clone) PMID:10359593
- ppo: ppo<5> (somatic clone) PMID:11901120; ppo<5> (somatic clone, increased number) PMID:11901120
- Psn (Presenilin): Psn<C1> PMID:10206646
- ptc (patched): ptc<N15> (somatic clone) PMID:12702686; ptc<Q67> (somatic clone) PMID:12702686; ptc<P83> (somatic clone) PMID:12702686
- Pten (Phosphatase and tensin homolog): Pten<dj189> (somatic clone) PMID:10790335
- pygo (pygopus): pygo<F66> (cell non-autonomous, ectopic, somatic clone) PMID:12163411
- r (rudimentary): r<hd1> PMID:18820471; r<58a>
- saw (sawtooth): saw<2>; saw<1>
- sgg (shaggy): sgg<unspecified> (ectopic, somatic clone) PMID:12702686; sgg<M11> (ectopic, somatic clone) PMID:21868604; sgg<M11> (ectopic, somatic clone) PMID:11923210
- sgl (sugarless): sgl<08310> (somatic clone) PMID:9217004
- sina (seven in absentia): sina<SH> PMID:17561381
- slmb (supernumerary limbs): slmb<26> (ectopic, somatic clone) PMID:10781936
- sona (sol narae): sona<13> PMID:27535473
- sotv (sister of tout-velu): sotv<1.8.1> (cell non-autonomous, ectopic, somatic clone) PMID:15056609; sotv<1.8.1> (ectopic, somatic clone) PMID:15056609
- spen (split ends): spen<poc361> (somatic clone) PMID:15596016; spen<poc231> (somatic clone) PMID:15596016
- Ssdp (Sequence-specific single-stranded DNA-binding protein): Ssdp<neo48> (cell non-autonomous, dorsal, ectopic, somatic clone) PMID:12642495
- Sulf1 (Sulfated): Sulf1<ΔP1> PMID:21806980; Sulf1<ΔP1> (increased number) PMID:20637191; Sulf1<ΔP2> (increased number) PMID:20637191
- TBPH (TAR DNA-binding protein-43 homolog): TBPH<Q367X> (increased number) PMID:23042786
- Tsc1 (Tsc1): Tsc1<Q600X> (somatic clone) PMID:11348592; Tsc1<29> (somatic clone) PMID:11390358; Tsc1<W243X> (somatic clone) PMID:11348591
- ttv (tout-velu): ttv<02055> (ectopic, somatic clone) PMID:15056609
- Ubx (Ultrabithorax): Ubx<1> (ectopic) PMID:15454535; Ubx<lac1-GAL4> (ectopic) PMID:16414040; Ubx<lac1-GAL4> (ectopic) PMID:16815386; 1 more
- ultA (ultrahair A): ultA<1> (ectopic, somatic clone) PMID:11064425; ultA<1> (somatic clone) PMID:11064425
- Vha100-4 (Vacuolar H[+] ATPase 100kD subunit 4): Vha100-4<D4> (absent, somatic clone) PMID:32754202
- Vha44 (Vacuolar H[+] ATPase 44kD subunit): Vha44<k05440> (absent, somatic clone) PMID:32754202; Vha44<KG00915> (absent, somatic clone) PMID:32754202
- Vno (Vein off): Vno<1> PMID:28305413
- wg (wingless): wg<NZ> PMID:10842062; wg<KO.FRT.NRT-wg.FRT.QF.-loxP> PMID:24390349; wg<l-8> PMID:24090348; 1 more
- wls (wntless): wls<EY01593> PMID:16678096; wls<7E4> (somatic clone) PMID:17108000
- Wnk (Wnk kinase): Wnk<MB06499> (somatic clone) PMID:23797875; Wnk<ex22> (somatic clone) PMID:23797875
- Wnt6 (Wnt oncogene analog 6): Wnt6<KO> PMID:24090348

Further genes annotated to more specific terms (8):
l(2)gl br Delta ab Notum sfl peg Poxn
